# ZBTB46

Organism: Homo sapiens
Source: miEAA, miRTarBase mature

microRNAs (105):
- hsa-miR-1204
- hsa-miR-122b-3p
- hsa-miR-128-1-5p
- hsa-miR-128-2-5p
- hsa-miR-1291
- hsa-miR-132-5p
- hsa-miR-1913
- hsa-miR-1914-3p
- hsa-miR-21-3p
- hsa-miR-23a-5p
- hsa-miR-23b-5p
- hsa-miR-2467-3p
- hsa-miR-29b-1-5p
- hsa-miR-29b-2-5p
- hsa-miR-3117-3p
- hsa-miR-3127-5p
- hsa-miR-3130-3p
- hsa-miR-3144-5p
- hsa-miR-3184-5p
- hsa-miR-3191-3p
- hsa-miR-324-3p
- hsa-miR-328-3p
- hsa-miR-328-5p
- hsa-miR-329-3p
- hsa-miR-342-3p
- hsa-miR-361-3p
- hsa-miR-362-3p
- hsa-miR-365a-5p
- hsa-miR-365b-5p
- hsa-miR-3680-5p
- hsa-miR-3686
- hsa-miR-3692-5p
- hsa-miR-370-3p
- hsa-miR-377-3p
- hsa-miR-3940-3p
- hsa-miR-423-5p
- hsa-miR-4271
- hsa-miR-4290
- hsa-miR-4313
- hsa-miR-4446-3p
- hsa-miR-4447
- hsa-miR-4472
- hsa-miR-4492
- hsa-miR-4498
- hsa-miR-4651
- hsa-miR-4652-5p
- hsa-miR-4667-5p
- hsa-miR-4700-5p
- hsa-miR-4716-3p
- hsa-miR-4725-3p
- hsa-miR-4731-5p
- hsa-miR-4779
- hsa-miR-4793-3p
- hsa-miR-5001-5p
- hsa-miR-500a-3p
- hsa-miR-5194
- hsa-miR-548a-3p
- hsa-miR-548ar-3p
- hsa-miR-548az-3p
- hsa-miR-548e-3p
- hsa-miR-548f-3p
- hsa-miR-5582-3p
- hsa-miR-5589-5p
- hsa-miR-608
- hsa-miR-6132
- hsa-miR-625-5p
- hsa-miR-6516-3p
- hsa-miR-663b
- hsa-miR-6729-3p
- hsa-miR-6738-5p
- hsa-miR-6750-3p
- hsa-miR-6752-3p
- hsa-miR-6752-5p
- hsa-miR-6756-5p
- hsa-miR-6762-5p
- hsa-miR-6766-5p
- hsa-miR-6769a-5p
- hsa-miR-6769b-5p
- hsa-miR-6775-3p
- hsa-miR-6780b-5p
- hsa-miR-6782-5p
- hsa-miR-6793-3p
- hsa-miR-6793-5p
- hsa-miR-6794-5p
- hsa-miR-6795-5p
- hsa-miR-6798-5p
- hsa-miR-6804-3p
- hsa-miR-6810-5p
- hsa-miR-6828-5p
- hsa-miR-6836-5p
- hsa-miR-6842-5p
- hsa-miR-6845-5p
- hsa-miR-6847-5p
- hsa-miR-6851-3p
- hsa-miR-6885-5p
- hsa-miR-6886-5p
- hsa-miR-6887-3p
- hsa-miR-6887-5p
- hsa-miR-6889-3p
- hsa-miR-6893-3p
- hsa-miR-7108-3p
- hsa-miR-7109-5p
- hsa-miR-7110-5p
- hsa-miR-762
- hsa-miR-8089
